Organism: Saccharomyces cerevisiae S288C
Source: Gene Ontology annotations
Aspect: cellular component
Evidence codes: IBA biological aspect of ancestor; IDA direct assay; IEA electronic annotation; IMP mutant phenotype

Genes annotated directly (5):
- CLF1 (Clf1p): part of, IDA PMID:11105756
- NTR2 (Ntr2p): part of, IDA PMID:16357217; IEA
- SPP382 (mRNA splicing protein SPP382): part of, IDA PMID:16357217; IMP PMID:16357217; IBA
- SYF1 (mRNA splicing protein SYF1): part of, IDA PMID:11105756
- SYF2 (Syf2p): part of, IDA PMID:11105756

GO term: U2-type post-mRNA release spliceosomal complex
A spliceosomal complex that is formed following the release of the spliced product from the post-spliceosomal complex and contains the excised intron and the U2, U5 and U6 snRNPs.
Identifier: GO:0071008
Synonyms: major post-mRNA release spliceosomal complex; U2/U5/U6 snRNP complex; U2/U5/U6 tri-snRNP complex
Parent terms: is a U2-type spliceosomal complex; is a post-mRNA release spliceosomal complex
